Organism: Homo sapiens
Source: Enrichr library Rummagene signatures
Set type: gene sets mined from supplementary tables of open-access papers
Resource: https://rummagene.com/

Labelled up (1113):
AAK1, ABAT, ABCC4, ABCC5, ABHD2, ABHD6, ABL2, ACADVL, ACE, ACOT7, ACOT9, ACSL4, ACTA2, ACTB, ACTN1, ACTR1A, ACTR3, ADAM23, ADAM9, ADAMTS6, ADAMTSL1, ADAMTSL5, ADGRB2, ADGRF1, ADGRL4,
ADI1, ADIPOR1, ADPGK, ADRM1, AEN, AGFG2, AHNAK, AHRR, AKAP9, AKIP1, AKT1S1, ALDH1A3, ALDH3A1, ALDOA, ALKBH6, ALPK2, AMPD3, ANGPTL4, ANKLE2, ANKRD1, ANKRD13A, ANKRD42, ANTXR2, ANXA1, ANXA10,
ANXA3, AOX1, AP1S1, AP5Z1, APBA1, APMAP, APOLD1, ARF3, ARF4, ARFGAP1, ARHGAP10, ARHGAP18, ARHGAP20, ARHGAP22, ARHGAP31, ARHGEF28, ARL1, ARL6IP5, ARMCX2, ARMCX3, ARMCX5-GPRASP2, ARMCX6, ARPC1B, ARSB, ASAP1,
ASB1, ASCC3, ASNS, ASPH, ASPHD1, ATG101, ATG4A, ATG4D, ATOSB, ATOX1, ATP10D, ATP13A2, ATP6V0A1, ATP6V0C, ATP6V0D1, ATP6V0E1, ATP6V1F, ATP6V1G1, ATP8B1, AVEN, AXL, BAG3, BAIAP2, BASP1, BCAR3,
BCL2L1, BCL2L2, BCL7B, BDKRB1, BDNF, BECN1, BHMT2, BICD1, BICD2, BIN1, BIN3, BLCAP, BLOC1S2, BLTP3B, BMERB1, BMPER, BPGM, BRI3, BRSK1, BSDC1, BTBD10, BTBD6, BTG1, BTN2A1, BTN2A2,
BTN2A3P, C1GALT1, CAB39L, CACNA2D1, CALCOCO1, CALD1, CALU, CAMTA2, CAP1, CAP2, CAPN2, CARS1, CAV2, CAVIN1, CBR1, CBS, CBX4, CCBE1, CCDC149, CCDC28A, CCDC50, CCDC9B, CCL2, CCL26, CCM2,
CCN1, CCND1, CCND2, CCND3, CCNDBP1, CCNQ, CCPG1, CCSER2, CD151, CD44, CD9, CDC37, CDC42EP3, CDKN1A, CDKN2A, CDKN2B, CDKN2D, CDR2, CEACAM1, CEACAM19, CEACAM5, CEACAM6, CEACAM7, CENPT, CERCAM,
CFL2, CFLAR, CHAC1, CHMP3, CHMP4C, CHPF, CHPF2, CHPT1, CHST12, CHST3, CISD1, CKAP4, CKB, CLCA2, CLCF1, CLDN1, CLIC1, CLIC4, CLINT1, CLIP1, CLMP, CLN5, CLN8, CLTB, CMKLR2,
COL16A1, COMP, COPS7A, COPZ2, CORO2B, COTL1, COX7A1, CPA4, CPEB1, CPEB2, CPPED1, CPZ, CREB3, CREB3L2, CROT, CSRP1, CTIF, CTPS1, CTSB, CTSZ, CTU2, CUEDC1, CXXC5, CYB561, CYB561D2,
CYB5A, CYB5R1, CYB5R3, CYBRD1, CYLD, CYP1B1, CYSTM1, DAAM1, DAB2, DAGLB, DAP, DAPK3, DBNDD1, DBNDD2, DCBLD1, DCBLD2, DCLK1, DCTN1, DCUN1D3, DDA1, DDAH1, DDR2, DDT, DDTL, DDX24,
DDX47, DENND5A, DGKA, DGKI, DHDDS, DKK1, DLG1, DLGAP4, DMPK, DNAJB1, DNAJB4, DNAJB9, DNAJC5, DNASE1L1, DNMBP, DOCK10, DOCK4, DOK1, DOK4, DPH3, DPH3P1, DPP4, DPP9, DRAP1, DRP2,
DSP, DST, DSTN, DUSP14, DUSP3, DUSP4, DUSP6, DYNLT3, EAF1, EBNA1BP2, EDA2R, EDEM3, EDIL3, EEIG1, EFL1, EFR3B, EGFR, EHD1, EHD2, EHD3, EIF2AK3, EIPR1, EME2, EML1, EMP3,
ENC1, ENOX1, ENTPD6, ENTPD7, ENTREP3, EOLA1, EOLA2, EPAS1, EPDR1, EPG5, EPGN, EPHA2, EPRS1, ERCC5, EREG, ERI1, ESM1, ESS2, ETFB, ETFDH, ETHE1, ETV5, EVA1A, EVC, EVI5L,
EXOC6B, EXT1, F2RL2, FADS3, FAH, FAM107B, FAM114A1, FAM120A, FAM171A1, FAM174A, FAM174B, FAM174C, FAM177A1, FAM219A, FAM219B, FAM229B, FAM89B, FANK1, FAS, FBXL2, FBXO33, FCHSD1, FGD4, FGF1, FGF2,
FGFRL1, FGGY, FHL1, FICD, FITM2, FKBP10, FKBP11, FKBP14, FKBP1A, FKBP1C, FLAD1, FLNA, FLNC, FLYWCH1, FN1, FNDC4, FOSL1, FST, FTH1, FTL, FURIN, FYN, FZD8, G3BP2, GABARAPL1,
GABARAPL3, GADD45A, GALNT5, GALNT7, GAS2L1, GAS6, GATA2, GBA1, GBE1, GFPT1, GGA3, GIPC1, GLCCI1, GLIPR1, GLIPR2, GLRB, GLRX, GLTP, GMIP, GNAI1, GNPNAT1, GNPTAB, GOLGA2, GOLGA3, GOLIM4,
GORASP2, GOSR2, GPC1, GPD1L, GPN1, GPR176, GPRASP2, GPRC5A, GPX8, GRIK2, GRP, GRPEL1, GSS, GSTO1, GYPC, H1-2, H2AC18, H2AC19, H2AC4, H2AC8, H2BC13, H2BC5, H4C1, H4C11, H4C12,
H4C13, H4C14, H4C15, H4C16, H4C2, H4C3, H4C4, H4C5, H4C6, H4C8, H4C9, HABP4, HBEGF, HDAC11, HEBP1, HECW2, HERPUD1, HFE, HGF, HGS, HIF1AN, HIPK2, HLCS, HMCN1, HMGA1,
HMGA2, HMOX2, HPS5, HS1BP3, HSF1, HSPB1, HSPB6, HSPB8, HTATIP2, HTR1D, IARS1, IDS, IFFO1, IFI27, IFI27L1, IFI27L2, IFRD1, IFT54, IGF2BP3, IGFBP6, IGSF8, IKBKG, IMPDH1, INF2, IQGAP1,
IQSEC2, ISCU, ISLR2, ITGA11, ITGA2, ITGA5, ITGAE, ITGB1BP1, ITGB3BP, ITGBL1, ITPRID2, IVL, JAK1, JCAD, JMJD6, JOSD2, JSRP1, JUN, KANK1, KAZALD1, KCNN4, KCNT2, KCTD11, KCTD13, KCTD4,
KCTD7, KCTD9, KIAA0513, KIAA0930, KIF1C, KIF3A, KIF3C, KLC1, KLC2, KLF2, KLF6, KLHL21, KRT18, KRT19, KRT7, LACC1, LACTB, LAMA3, LAMA4, LAMB2, LARP6, LASP1, LAYN, LDAF1, LDHA,
LDLRAP1, LETM2, LIF, LIMA1, LIMK1, LIMK2, LIN37, LIN7B, LIPA, LMAN1, LMAN2L, LMO2, LMO7, LNPK, LOX, LOXL2, LOXL4, LPCAT1, LPCAT2, LPP, LPXN, LRP3, LRPAP1, LRRFIP2, LTBP2,
LUZP1, LYN, LYPD6B, LZTR1, MACIR, MAFG, MAFK, MAGI1, MAN1B1, MAOB, MAP1A, MAP1B, MAP1LC3B, MAP1LC3B2, MAP3K10, MAP3K3, MAP4, MAP4K5, MAP6, MAPK7, MAPRE3, MARCHF4, MARCKS, MARK1, MAST4,
MBD1, MBNL1, MBOAT7, MCFD2, MCOLN2, MCU, MDGA1, ME1, MEA1, MEAK7, MED10, MEF2A, MET, MFAP3L, MFAP4, MFGE8, MFSD1, MGLL, MICA, MICB, MIER2, MITF, MLEC, MLLT11, MOGS,
MOK, MORC4, MOSPD1, MOSPD2, MPC2, MPV17L2, MR1, MRAS, MRC2, MRPL17, MRPL37, MRPL55, MSANTD3, MSRB3, MSTO1, MTCH1, MTCL1, MTLN, MTPN, MTRR, MXD4, MYADM, MYBBP1A, MYL12A, MYL12B,
MYL9, MYO1E, MYO5A, MYOF, MYPN, MYPOP, NAA10, NAAA, NABP1, NALF1, NANS, NAV3, NCDN, NCEH1, NCLN, NDEL1, NDFIP2, NDRG1, NDRG3, NDUFAF2, NDUFAF8, NECAB3, NEGR1, NEK7, NEXN,
NFASC, NFE2L1, NFKBIZ, NIPA1, NIPAL2, NIPAL3, NLRP1, NMT2, NOL6, NOMO1, NOMO2, NOMO3, NPAS1, NPTN, NQO1, NR2F1, NR3C1, NRBF2, NRIP3, NRK, NSF, NUDC, NUDT9, NXPE3, OAZ1,
OGFOD2, OSGIN1, OSTF1, P3H2, P4HB, PABIR2, PAFAH1B1, PAFAH2, PALM2AKAP2, PAM, PAM16, PAPSS2, PARVB, PAWR, PCDH10, PCDH9, PCDHGA4, PCGF1, PCNX1, PCYT1A, PDCD1LG2, PDE11A, PDE4DIP, PDE5A, PDLIM7,
PDPK1, PDPK2P, PEA15, PELO, PERP, PFDN1, PGAM1, PGAM4, PGM1, PGM2L1, PGPEP1, PHLDA3, PI4K2A, PICALM, PICK1, PIEZO1, PIEZO2, PIK3IP1, PIK3R3, PIN1, PINK1, PIP5K1C, PITRM1, PKD2, PKIA,
PKM, PKNOX1, PKP4, PLA2G12A, PLA2R1, PLAT, PLBD2, PLCB1, PLCB4, PLCXD2, PLEKHM1, PLIN3, PLK2, PLK3, PLOD2, PLPP1, PLPP4, PLPPR2, PLSCR3, PLSCR4, PLXNA3, PMAIP1, PMM1, PNPLA2, PNPO,
PODN, POFUT2, POLR3H, POMGNT1, POSTN, PPA1, PPDPF, PPME1, PPP1R12C, PPP1R15A, PPP1R18, PPP1R3C, PPP2R5B, PPP3CA, PPP6R1, PRDX1, PREPL, PRKACB, PRKAG2, PRKCA, PRKCH, PRNP, PRPS1, PRR13, PRR16,
PRR5L, PRRT3, PRRX1, PRSS1, PRSS12, PRSS2, PRSS23, PRSS3, PRSS3P2, PSG1, PSG3, PSG4, PSG6, PSG7, PSG8, PSG9, PSMB5, PSMD2, PSMD8, PTGS2, PTPN14, PTX3, PVR, PXDC1, PXK,
PXN, PYCR1, PYGB, PYROXD1, QPCT, QPCTL, QPRT, QSOX1, RAB11FIP5, RAB32, RAB3A, RAB3B, RAB3GAP1, RAB3GAP2, RAB6B, RABGAP1L, RANBP9, RAPH1, RASAL2, RASSF1, RASSF8, RBMS2, RBPMS, RCAN1, RCAN2,
RECK, REEP5, RETSAT, RFTN1, RGMB, RGS4, RHBDF1, RHOB, RHOC, RHOJ, RIC8A, RIN3, RMDN3, RND3, RNF103-CHMP3, RNLS, RPS6KA4, RRAS, RRAS2, RRBP1, RRM2B, RRP12, RSU1, RTCA, RTL8A,
RTL8B, RTL8C, RTN4, RUNX1, RUSC2, S100A11, SACK1G, SAMD3, SAMD4A, SAR1A, SARAF, SAT1, SBDS, SCFD2, SCN9A, SCOC, SCPEP1, SCRN1, SCYL1, SDF2L1, SDSL, SEC11C, SEC16A, SEC22B, SEC31A,
SEL1L, SEL1L3, SELENOM, SELENOW, SEMA3A, SEPTIN9, SERAC1, SERP2, SERPINE1, SERPINE2, SESN2, SESN3, SETD7, SEZ6L2, SGMS2, SH3BGRL3, SH3BP5L, SH3KBP1, SH3RF1, SHB, SHC1, SHC3, SHQ1, SIL1, SIPA1L1,
SIRPA, SIX2, SLC10A3, SLC17A5, SLC17A9, SLC1A1, SLC20A1, SLC25A20, SLC25A22, SLC25A30, SLC25A38, SLC25A4, SLC2A6, SLC35A3, SLC35C1, SLC38A12, SLC39A11, SLC39A14, SLC7A1, SLC7A11, SLC9A7, SLC9B2, SMAGP, SMIM29, SMPD1,
SMURF2, SMYD3, SNX12, SNX24, SOX21, SP140, SP140L, SPACDR, SPAG1, SPAG9, SPATA18, SPATS2, SPEG, SPHK2, SPIRE1, SPP1, SPR, SPRED3, SPRY2, SPX, SQSTM1, SRA1, SRGN, SRM, SRPRB,
SRXN1, ST3GAL4, ST3GAL5, STC2, STK17B, STK39, STOML1, STPG1, STRA6, STUB1, STX12, STX1A, STXBP1, SULF1, SUSD1, SWAP70, SYNC, TAF13, TAF7, TAGLN, TAGLN3, TALDO1, TANC2, TANGO2, TAOK2,
TARS1, TARS3, TAX1BP1, TBC1D10A, TBC1D2, TBL2, TCP11L1, TCTA, TENT5A, TERF2IP, TFG, TFPI, TGFBR2, TGOLN2, THBS1, THSD4, THY1, TIGAR, TINAGL1, TLE4, TLR4, TMED3, TMED7, TMED7-TICAM2, TMED9,
TMEM171, TMEM175, TMEM182, TMEM200A, TMEM217, TMEM217B, TMEM233, TMEM263, TMEM41A, TMX4, TNFRSF10A, TNFRSF10B, TNFRSF10C, TNFRSF10D, TNFRSF11B, TNFRSF12A, TNPO1, TOLLIP, TOM1, TOM1L2, TOR1B, TPBG, TPD52L2, TPM1, TPM2,
TPR, TPRG1L, TRADD, TRAPPC1, TRAPPC14, TRIM16, TRIM16L, TRIM8, TRIO, TRIOBP, TRMT1, TRNP1, TRPM4, TSC22D3, TSLIG3A, TSLIG3C, TSPAN13, TSPO, TSPYL1, TSPYL2, TSPYL6, TTLL7, TTPAL, TUBA4A, TUBB2A,
TUBB6, TUSC2, TXNDC5, TXNRD1, TYW1, TYW1B, UAP1, UBASH3B, UBQLN1, UBR1, UBXN8, UCHL1, UFD1, UMAD1, UPP1, USP20, USP53, UXS1, VASP, VAT1, VCL, VEGFA, VEPH1, VGLL3, VIM,
VKORC1, VMO1, VOPP1, VPS37A, VSIR, WBP2, WDR1, WDR47, WFS1, WIPI1, WIPI2, WNK4, WSB2, YAF2, YIF1B, YIPF3, YIPF5, YKT6, YWHAH, YWHAQ, ZBTB4, ZCCHC17, ZCCHC24, ZCCHC7, ZDHHC18,
ZDHHC9, ZEB2, ZFAND2A, ZFP36L1, ZG16B, ZHX3, ZMAT3, ZNF274, ZNF622, ZNHIT1, ZNRD2, ZSCAN18, ZYX

Gene set: PMC7198491-41598 2020 64311 MOESM5 ESM.xlsx-F99 - P0 V P4 Up-target Id
Study: PMC7198491
